Organism: Caenorhabditis elegans
Source: WormEnrichr library GO Biological Process 2018
Set type: genes annotated to a Gene Ontology biological process

Genes (15):
acl-6 acl-7 algn-7 crls-1 dolk-1 F53B1.2 fdps-1 fitm-2 idi-1 ndab-1 ndab-2 sms-1 sms-2 sms-3 sms-5

Gene set: phospholipid biosynthetic process (GO:0008654)
